ATP-dependent DNA damage sensor activity
Bos taurus, Gene Ontology annotations

A molecule that recognises toxic DNA structures, and initiates a signaling response, driven by ATP hydrolysis.

Identifier: GO:0140664
Synonyms: ATP-dependent DNA damage sensing activity
Parent terms: is a ATP-dependent activity, acting on DNA; is a DNA damage sensor activity
Aspect: molecular function
Evidence codes: IBA biological aspect of ancestor; IEA electronic annotation

Genes annotated directly (2):
- MSH2 (mutS homolog 2): contributes to, IEA; IBA | enables, IEA
- MSH6 (mutS homolog 6): contributes to, IBA | enables, IEA

Genes annotated directly: enables, IEA (15):
RAD51, MSH5, DMC1, XRCC3, MLH1, MSH3, MSH4, RAD51B, XRCC2, MLH3, ERCC6, PMS2, PMS1, RAD51D, RAD51C
